# ISX (intestine specific homeobox)

Organism: Homo sapiens
Source: ChIP-Atlas target genes
Method: ChIP-seq peaks within 5 kb of the transcription start site, averaged over public experiments; at most 1,000 genes are listed

Genes ranked by mean peak score (979):
NPAS4, XKR7, MTRNR2L2, MSH3, DHFR, IQSEC3, LIN28A, INSM2, FAM24A, MTRNR2L1, MTRNR2L8, CELSR3, NKX1-1, SCRT1, GLRA1, KCNH7, EPHA10, RAB37, L1CAM, HTR5A, SMIM17, RTBDN, CPLX2, FRG2C, RANBP3,
DLGAP3, DUX4, SST, MAPK8IP2, CHGB, SNAP25, GDAP1L1, KCNK12, SLC12A5, PTPRN, HES3, BARHL1, LHFPL5, MMP24, SCRT2, HPCA, USP30, SVOP, SIGLEC10, NPPB, CABP7, OGDHL, GRM1, CYB5R4, UNC80,
FRG2, TMEM181, MYT1, CHRNB2, SCGN, NTSR2, SRRM3, CHRM4, GJA10, HS3ST2, SLC39A3, CCDC92B, ANK1, DNAJC6, MARCHF4, KLF11, SEZ6, PDE1C, LEMD3, GCFC2, CEMIP, SCAMP5, PGBD5, PDE4C, PTMA,
RESP18, SEZ6L2, ASPHD1, AP3B2, PCNA, CRH, OPRM1, ODC1, PMS2, BSN, AIMP2, HMGA1, ATCAY, STMN3, RTEL1, CFAP65, KDM3A, PIK3R3, WDR74, ANKRD36C, RNF130, KCNH6, NRSN1, VWC2L, FBXL16,
CEP295, CHGA, VGF, CCDC200, PET117, KAT14, EVI5, RAB11FIP4, SLC7A6OS, PRMT7, NEUROD1, CTDSPL, LTB4R, LOC112694756, CIDEB, DNAJC11, ST8SIA3, MTCL3, HBQ1, HBA1, TMX3, CTNNA2, CCDC102B, PCDH8, DLL3,
HCN2, BICDL1, ZMYND10, NPRL2, CYB561D2, PTPRS, TMEM106B, HHATL, EGR4, SPAG4, GPR6, CDK5R2, TMEM179, SLBP, CCDC83, DIABLO, ATP5F1E, PRMT8, CPNE9, SNRPB, HDAC2, H4C12, DTD2, ANKRD36, SCG3,
NOC3L, AAR2, SRSF2, MFSD11, MFF, KATNA1, RNF103-CHMP3, RMND5A, TPH2, SPOP, HEMK2, HEXD, CDC16, AATF, FN3K, SAYSD1, NPDC1, CDIP1, SNRPB2, CENPA, UTP11, ACTL6B, BAIAP2, POLR3D, CPNE4,
LSM12, G6PC3, SMPD3, EPM2A, AIP, ZNF473, VRK3, H2BC5, H1-4, RBM28, CMTR2, PRMT5, SPHK1, MST1, E2F3, CSKMT, C11orf98, EAPP, AARS2, FUS, PAQR4, KREMEN2, ZFYVE27, SNTG1, NBPF1,
GPR158, CDCA7, TEX14, RAD51C, H4C11, FAAH, PRKDC, MCM4, RFC1, PROCR, EIF4A3, BCL7B, ZNF783, SLC25A36, PMVK, SLC25A21, VPS29, SLC44A1, RAD9B, NDUFAF5, ESF1, CLCN7, PTDSS1, MTERF3, HEATR5A,
TSLIG3B, MED31, C17orf100, TK2, CKLF-CMTM1, CKLF, NSUN5, NHERF1, ARL6IP1, ATP6V1B2, TOMM5, H3C3, H2BC3, ACSL6, PSMD3, TTI2, THNSL1, SPTSSA, GTF3C3, ZPBP2, IKZF3, TM9SF1, SLC18A3, CHAT, CERS6,
VRK2, ANKRD34C, PTP4A2, PCNX4, GRIA2, E2F1, CPQ, ZBTB4, SLC35G6, POLR2A, SLC25A10, RBM18, MRRF, MAT2A, DHDDS, NCAN, FMNL3, WASHC2C, TRIM44, RABGGTA, PGRMC2, ARFGAP3, C14orf93, TINF2, THOP1,
SGTA, LAMP1, KCNH4, ABCC6, PCK2, NRL, EBPL, TUBGCP3, TIGD1, EIF4E2, CNTRL, C5, ZCCHC7, SNF8, KANSL3, H4C3, H1-6, FER1L5, DHRS2, HRH3, ANO10, ABHD5, IPO4, PSMB5, IFT38,
C16orf90, MRPL3, E2F6, PBLD, HNRNPH3, ZNHIT3, DNA2, AKAP10, HBM, HBA2, RNASEH1, RBL1, TRAPPC6B, PNN, H3-3B, GALK2, ZBTB35, NME1-NME2, NME1, HDAC4, SCAPER, FANCL, DNAH14, PTPN6, NANP,
C12orf57, TMEM107, NGDN, GRM2, GNPDA2, CRLS1, LATS1, CYP21A2, ZNFX1, MATCAP1, HECTD1, FANCA, EXOC3L1, ACAD9, ALG1, TCAIM, NR1D1, UNG, RETREG2, OSTM1, CNPPD1, ALKBH2, HM13, CDK5RAP1, ZKSCAN8,
VPS16, POLDIP3, PCED1A, KRI1, CDKN2D, USP4, RPL37A, POU4F2, PEDS1-UBE2V1, PEDS1, GPR78, H4C15, H4C14, ZC3H7A, PLEKHM3, OXA1L, KIFC1, CLVS1, SIRT4, H4C2, H3C2, VSX1, CEACAM5, RPL31, FAM163B,
WTAP, SOD2, SACK1D, DPP10, GINS1, CETN3, MOB4, MNAT1, HES6, WDR36, GHSR, AKAIN1, KIF27, ANAPC11, ALYREF, RBBP9, LTV1, SCG2, POU4F3, PCSK1, MTHFD1, PTGES3, PPP1R3C, LACC1, CCDC122,
TOB2, NOB1, FBLL1, TMEM268, GPRIN1, MEX3D, NUP50, PMS1, ORMDL1, KCNC3, ID2, TTI1, SH2D2A, RPS15A, RPRD1B, NTRK1, GOPC, HNRNPC, SYNDIG1L, LDAH, ZKSCAN2, DDIT4, GID8, DIDO1, COPS7A,
WASHC4, TSPAN10, NPLOC4, SRP19, AKAP11, OTOA, PCCB, HLCS, SF3A2, PLEKHJ1, DRG2, XKR4, SMARCA4, SLC7A14, PCBP3, C11orf87, THOC3, NAGK, THUMPD3, SRSF6, COPS6, TMEM242, MIPOL1, HHIPL1, CCDC85C,
ATIC, TSEN54, S100A8, PRDX1, CASKIN2, TBC1D32, SF3B5, PARL, CTNNB1, SUGP2, ARMC6, ZNF292, USP14, SCGB1D2, COMMD3-BMI1, COMMD3, BMI1, SPATA25, SEH1L, RSPH3, NEURL2, H3C12, H2BC17, H2AC17, CTSA,
CDC27, ZNF84, PTCD3, POLR1A, HAUS4, SF3B6, GINS3, FAM228B, ERAL1, RNF227, RAE1, PAQR7, NABP1, ACTA1, NET1, NEK3, KIF2A, NXPE3, EZH1, DISP3, ANKRD36B, SUMF1, PGGT1B, PDHB, NEU1,
KPNA5, KIAA1958, EID2, HSDL2-AS1, SLC39A4, PRLHR, MARCHF7, H2AX, CPSF1, AP5S1, ABCA3, TMEM200A, SAMD3, RPS10-NUDT3, RPS10, L2HGDH, DMAC2L, DDX56, C6orf62, MSH5, MFAP3L, CLIC1, TMEM18, PGAP2, OSBPL8,
NPIPB6, KIF16B, EEF1A1, TMEM186, RUSF1, PMM2, LDHA, HLTF, LCLAT1, ELOVL3, DUS1L, TBCB, SCFD1, POLR2I, OVOL3, MTF2, CC2D1A, BRME1, TRPM8, TOMM34, SLX4IP, MKKS, LRRC59, ENO1, CSRNP2,
ACTR2, TRIM67, REX1BD, HINFP, COL23A1, TSFM, SNRNP70, RPS19, TOB1, SYNJ1, RBM45, PDE11A, MOGAT1, ZNF518A, STK25, RPLP1, RBBP6, RAMAC, PRORP, PPP2R3C, HCRT, ZNF546, TIMM50, SLC26A8, RRP1B,
NFE2L2, METTL2A, MAPK14, HSF2BP, ZNF579, ZNF248, RUNDC3A, NOM1, GRM4, SLC35A3, RIOK2, DHRS4L2, AGGF1, TBX10, PCIF1, FAM133B, EIF2AK1, CADPS2, RHOB, NFKBIZ, MRPS18C, HELQ, DGAT2, CNPY3, ZNF843,
NDUFS7, MITD1, LRRC61, IER5, GNAO1, EFCAB13, DDX1, CWC25, BBC3, ACTR3C, WSB1, TBC1D15, STX16, RPL10A, DPY19L4, ZNF280C, XKR9, SPON2, SCGB1D4, RNF187, LACTB2, ISM1, GOLGA8A, C7orf25, BMP4,
VARS2, TCFL5, RTL10, RPS12, NAE1, GNB1L, DYNLRB2, DAD1, XPO5, SLC38A2, RBM17, POLH, FRG1, BRMS1L, SGK1, PIGU, INTS12, GSTCD, ATAD2, TRIL, PPY, HNRNPH1, FSTL4, EFHD1, CCNC,
UBE2Q1, UBB, PRRT2, MAZ, H2AC4, ESD, CFDP1, TAF12, PHLDA1, NSFL1C, MRPS16, MRPL58, CCDC88C, TM2D3, RPS7, GRIN1, EIF2D, DAXX, TRDMT1, STT3B, SLC30A6, POLR3E, MBD3, LUC7L3, SREK1IP1,
SETD6, HNRNPF, GET4, CWC27, SKP1, RANBP2, PNPT1, NOL7, MBIP, EEF1AKMT1, DBF4B, TMA16, RAB3GAP2, MBTPS2, LMCD1, KAT5, IRF9, HIF1A, H1-2, DDX5, COQ8A, TOP3B, SUGCT, SPRYD4, PALB2,
MPLKIP, JPT1, DNMT3A, DCTN5, HAPSTR1, MND1, FAM187A, EFTUD2, DNAAF19, TMEM177, SLC35F5, SLC25A13, NDUFAF3, MRPL17, HIRIP3, GTF3C4, DDX31, DALRD3, C14orf119, ACIN1, SCAND1, MRPL38, GEMIN2, DNAJC24, DMAP1,
DHRS4L1, DCDC1, COA1, CHEK1, CHD8, CEP68, AHI1, SMIM26, PMPCB, MIA2, COPS7B, CCDC66, URGCP, UCP2, UBE2D4, TM9SF4, SAXO5, RGPD8, RGPD6, RGPD5, PUM2, NMS, NCR3LG1, FAM177A1, FAM120B,
EBAG9, ACVR1C, ACSL3, SRRT, RAP2B, NUDT16, INTS2, HDDC2, COMMD2, ASAH2B, ZNF628, THUMPD2, TANGO6, MEIS1, ESYT2, DUS2, DDX28, ATXN7L2, AKTIP, ZBTB45, TAF8, NXF1, LAPTM4A, GTF3A, CPPED1,
CEP20, CCND3, CAD, TBC1D13, RCBTB2, MRPL40, KCTD5, HIRA, C15orf61, ANKRD39, AEBP2, RWDD1, LRRC58, FBXO33, ZSCAN12, WDR45B, TUBD1, TMEM41A, TBCD, TACO1, RTF2, RPS6KB1, RPP21, POLR2J3, MRPL1,
CBFA2T2, RNASEH2A, PVALEF, PRDX2, NOL10, MVD, IPMK, CISD1, LMTK1, NDUFAB1, IP6K1, ATP5MC3, SMC3, GPN1, DDX19A, COPS8, CCDC121, BCKDK, AKR1A1, TMEM169, RSL1D1, PECR, NUDT1, MRM2, LRIF1,
GPCPD1, EXD1, CSTF1, CHP1, AURKA, YARS2, SRP68, PGD, ITPRID2, GALR2, DNER, TXNDC15, PPP1CB, LRP2BP, IMPDH2, ANKRD37, WDR35, UNK, SNX5, POLR2C, POLM, MGME1, TCHP, FOXJ3, CIAO2B,
CES2, BPTF, BCAS4, RPS8, RAD9A, KNOP1, IQCK, TMEM230, FAABTP, TATDN1, PSMD9, NOL3, NHLRC1, NDUFB9, HPD, EEF2K, DOHH, VPS52, IFT56, TAMM41, RPS18, RPL5, ROMO1, PHOSPHO2, NFS1,
GORASP2, COMMD4, CFAP210, B3GALT4, WDSUB1, DBNL, ATP5F1B, WFDC3, SRSF10, RPS3A, PREPL, NAA20, MRPS35, LSM5, FOXQ1, EXOSC6, DNTTIP1, CAMKMT, C10orf88, AP3S2, TTC6, PSMD14, PPM1D, NUP62, IL4I1,
FOXA1, CALM2, ATF5, USPL1, USP40, SNAI1, NUCLEOLIN, HMGB1, DUSP28, ANKMY1, UCKL1, SRP54, RPP38, GLG1, FAN1, PGCKA1, YIPF2, TOMM7, TIMM29, NDUFA12, MLST8, GTF2H2C_2, GTF2H2, ZNF343, ZNF286A,
NME3, MTR, MRPS34, EME2, TRIM27, MTHFS, MPHOSPH10, MCEE, GCN1, SERPINB9, CFL2, ATRN, STAU1, POR, ITFG2, ERGIC3, DDX27, CCNL1, CCDC43, C20orf96, UBOX5, FASTKD5, EID2B, TIMM23, PSMD8,
PDIA4, MSH2, UBE2L3, POLE4, NUBP1, CEBPZ, ADCK1, BRIX1, TENT5A, PIGF, MTIF2, FERMT1, CRIPT, TMEM101, POLE3, C9orf43, UFSP1, ACHE, NCBP3, HARS2, HARS1, DUSP11, C2orf78, NFU1, ASCC1,
ANAPC16, SNX17, EIF2B4, ERCC5
